Disease: Retinal Hemorrhage
Species: Homo sapiens
Database: Rat Genome Database disease ontology annotations
Description: Bleeding from the vessels of the retina.
Identifier: DOID:9000062
Synonyms: Retinal Hemorrhages
Parent terms: is a retinal disease; is a Eye Hemorrhage
Child terms with annotated genes: brain small vessel disease 1 (2); retinal arterial tortuosity (2)
Evidence codes: IAGP association of genotype and phenotype

Genes annotated directly (1):
- ABCC6 (ATP binding cassette subfamily C member 6): IAGP from ClinVar; IAGP from ClinVar PMID:10811882; IAGP from ClinVar PMID:10835642; 12 more

Further genes annotated to more specific terms (2):
COL4A1, KAT6B
